Phenotype: fermentative metabolism: decreased rate (fructose)
Species: Saccharomyces cerevisiae S288C
Database: Saccharomyces Genome Database phenotype annotations
Parent terms: is a fermentative metabolism: decreased rate

Genes whose perturbation gives this phenotype (1):
- TOR2 (phosphatidylinositol kinase-related protein kinase TOR2): null, classical genetics PMID:27019749
